# Pseudocholinesterase Measurement

Organism: Homo sapiens
Source: Enrichr library DisGeNET
Set type: genes associated with a disease
Resource: https://www.disgenet.org

Genes (10):
ABI2 BCHE CARF CYP20A1 ICA1L LINC01322 NBEAL1 RAPH1 RNPEP WDR12
